Disease: Wilms tumor 1
Species: Homo sapiens
Database: GenCC gene-disease validity submissions
Identifier: MONDO:0008679

Genes (1):
- WT1 (WT1 transcription factor): definitive (autosomal dominant, ClinGen) PMID:1654525 PMID:2164159; strong (autosomal dominant, Labcorp Genetics (formerly Invitae)) PMID:2827098 PMID:2848200; definitive (autosomal dominant, G2P) PMID:20301471
